microRNA set: Highly expressed in CD27 IgD cell
Species: Rattus norvegicus
Database: miEAA, Cellular miRNAome Highly expressed mature

microRNAs (10):
- rno-let-7b-5p
- rno-let-7c-5p
- rno-let-7f-5p
- rno-let-7g-5p
- rno-let-7i-5p
- rno-miR-142-5p
- rno-miR-155-5p
- rno-miR-16-5p
- rno-miR-21-5p
- rno-miR-26b-5p
